GOBP_NEGATIVE_REGULATION_OF_CALCIUM_ION_DEPENDENT_EXOCYTOSIS
Homo sapiens, MSigDB 2026.2.Hs, GO biological process

negative regulation of calcium ion-dependent exocytosis

Exact source: GO:0045955

Members (7):
- ADRA2A (adrenoceptor alpha 2A)
- CBARP (CACN subunit beta associated regulatory protein)
- CDK5 (cyclin dependent kinase 5)
- GNAI2 (G protein subunit alpha i2)
- REST (RE1 silencing transcription factor)
- STXBP3 (syntaxin binding protein 3)
- SYT4 (synaptotagmin 4)
